Set: Signaling by NOTCH4
Species: Homo sapiens
Database: Harmonizome dataset Reactome Pathways 2014
Link: http://www.reactome.org/PathwayBrowser/#/R-HSA-1980150
Set type: pathway

Genes (11):
ADAM10, APH1A, APH1B, DLL1, DLL4, JAG1, JAG2, NCSTN, NOTCH4, PSEN2, PSENEN
